Organism: Mus musculus
Source: MSigDB 2026.2.Mm, GO biological process

Members (176):
Arid5a, App, Rabgef1, Lgals9, Mbp, Inpp5d, Bsg, Dhx35, Il17f, Socs5, Tbc1d23, Arrb1, Btk, Arrb2, Cd200, Il6, Tnf, Ifng, Ucn, F2rl1, Trem2, Il33, Tnfsf9, Foxp3, Capn2,
Il17rc, Ptger2, Il36rn, Hspd1, Tut4, Nr1h4, Clec7a, Sirpb1a, Nlrp10, Elf4, Trpv4, Defb25, Il36b, Hmgb1, Afap1l2, 1810019D21Rik, Cd84, Nos2, Irak3, C1qtnf4, Trim30a, Il27ra, Chrna7, Il17ra, Nod1,
Akirin2, Lbp, Il1rap, Bpi, Isl1, Rigi, Ghrl, Tlr6, Vegfd, Il17d, Xbp1, Cd47, Il1rl2, Prg4, Tlr7, Fcer1g, Spon2, Ncl, Lilra5, Hgf, Pycard, Il1b, Cd24a, Il10, Tlr3,
Slamf1, Adora2b, Cd74, Muc16, Ccn1, Nod2, Inava, Zbtb20, Nlrx1, Sphk2, Cebpb, Plcg2, Lep, Gas6, Stat3, P2rx7, Setd4, Ghsr, Sirpb1b, Ereg, Foxj1, Pten, Tslp, Tlr4, Tlr8,
Tlr2, Hyal2, Tgfb1, Tirap, Syt11, Traf6, Tnfsf4, Dhx9, F2r, Cd36, Pou2f2, Ager, Aqp4, Tnfaip3, Csk, Pou2af1, Laptm5, Bank1, Il1a, Selenok, Nlrc3, Twist1, Tyrobp, Havcr2, Flt3,
Sirpb1c, Mapk13, Cd300ld, Aif1, Ptpn22, Tlr9, Tnfrsf1a, Ccr5, Ptafr, Card9, Ticam2, Crhr2, Grk2, Il17a, Nmbr, Syk, Ifih1, Ticam1, Ptger4, Unc93b1, Myd88, Rela, Gba1, Il36g, Zc3h12a,
Wnt5a, Met, Scimp, Ptpn6, Ripk2, Nmb, Lpl, C5ar2, Selenos, Mapkapk2, Nckap1l, Il6ra, Cd200r1, Rab7b, C1qtnf3, Nlrp12, Il36a, Adcyap1, Cyba, Tlr1, Sirpa, Arhgef2, Il16, Klf2, Ighe,
Mavs

Set: GOBP_INTERLEUKIN_6_PRODUCTION
interleukin-6 production
Exact source: GO:0032635
